GO term: mitochondrial ATP transmembrane transport
Species: Candida parapsilosis CDC317
Database: Gene Ontology annotations
Description: The process in which ATP is transported across a mitochondrial membrane, into or out of the mitochondrion.
Identifier: GO:1990544
Parent terms: is a ATP transport; is a purine-containing compound transmembrane transport; is a nucleotide transmembrane transport
Aspect: biological process
Evidence codes: IEA electronic annotation

Genes annotated directly (1):
- AAC1: acts upstream of or within, IEA
